microRNA set: morphogenesis of an epithelium (GO:0002009)
Species: Mus musculus
Database: miEAA, GO Annotations indirect mature

microRNAs (77):
mmu-let-7b-5p mmu-miR-10a-5p mmu-miR-10b-5p mmu-miR-1192 mmu-miR-1195 mmu-miR-1199-5p mmu-miR-124-3p mmu-miR-124-5p mmu-miR-145a-5p mmu-miR-145b mmu-miR-146a-5p mmu-miR-149-5p mmu-miR-155-5p mmu-miR-17-5p mmu-miR-181a-5p mmu-miR-183-5p mmu-miR-1843b-5p mmu-miR-185-5p mmu-miR-1894-5p mmu-miR-1896 mmu-miR-1955-5p mmu-miR-19a-3p mmu-miR-200b-3p mmu-miR-202-3p mmu-miR-202-5p
mmu-miR-212-5p mmu-miR-223-3p mmu-miR-26a-5p mmu-miR-297a-5p mmu-miR-3057-5p mmu-miR-3082-5p mmu-miR-3089-5p mmu-miR-3090-3p mmu-miR-3099-3p mmu-miR-30e-5p mmu-miR-31-5p mmu-miR-324-3p mmu-miR-326-3p mmu-miR-329-3p mmu-miR-330-5p mmu-miR-339-5p mmu-miR-340-5p mmu-miR-343 mmu-miR-344d-3p mmu-miR-344e-3p mmu-miR-3473a mmu-miR-3473c mmu-miR-34a-5p mmu-miR-34b-3p mmu-miR-34b-5p
mmu-miR-34c-5p mmu-miR-362-3p mmu-miR-369-3p mmu-miR-374b-5p mmu-miR-3971 mmu-miR-410-3p mmu-miR-425-5p mmu-miR-466f-3p mmu-miR-466i-3p mmu-miR-466l-3p mmu-miR-467f mmu-miR-471-3p mmu-miR-488-3p mmu-miR-495-3p mmu-miR-5101 mmu-miR-541-5p mmu-miR-669m-3p mmu-miR-692 mmu-miR-706 mmu-miR-712-5p mmu-miR-743a-3p mmu-miR-743b-3p mmu-miR-758-3p mmu-miR-759 mmu-miR-760-5p
mmu-miR-875-3p mmu-miR-882
